LINC02139
Homo sapiens, Enrichr library lncHUB lncRNA Co-Expression

Set type: genes whose expression correlates most with the named gene across public RNA-seq samples
Resource: https://amp.pharm.mssm.edu/lnchub/

Genes (100):
- ACOT8 (acyl-CoA thioesterase 8)
- ALKBH7 (alkB homolog 7, RNA demethylase)
- ARL6IP4 (ARF like GTPase 6 interacting protein 4)
- AS3MT (arsenite methyltransferase)
- ATOX1 (antioxidant 1 copper chaperone)
- ATP5F1D (ATP synthase F1 subunit delta)
- AURKAIP1 (aurora kinase A interacting protein 1)
- B3GAT3 (beta-1,3-glucuronyltransferase 3)
- BLOC1S1 (biogenesis of lysosomal organelles complex 1 subunit 1)
- BRICD5 (BRICHOS domain containing 5)
- C19orf25 (chromosome 19 open reading frame 25)
- CCDC107 (coiled-coil domain containing 107)
- CDPF1 (cysteine rich DPF motif domain containing 1)
- CLDND2 (claudin domain containing 2)
- COX4I1 (cytochrome c oxidase subunit 4I1)
- COX7A1 (cytochrome c oxidase subunit 7A1)
- DEXI (Dexi homolog)
- DHRS4L2 (dehydrogenase/reductase 4 like 2)
- DNLZ (DNL-type zinc finger)
- DPM3 (dolichyl-phosphate mannosyltransferase subunit 3, regulatory)
- EBP (EBP cholestenol delta-isomerase)
- EDF1 (endothelial differentiation related factor 1)
- ETFB (electron transfer flavoprotein subunit beta)
- ETV2 (ETS variant transcription factor 2)
- FAM174C (family with sequence similarity 174 member C)
- FBXL15 (F-box and leucine rich repeat protein 15)
- FBXL9P (F-box and leucine rich repeat protein 9, pseudogene)
- FDX2 (ferredoxin 2)
- FIS1 (fission, mitochondrial 1)
- GADD45GIP1 (GADD45G interacting protein 1)
- GAMT (guanidinoacetate N-methyltransferase)
- HINT2 (histidine triad nucleotide binding protein 2)
- INAFM1 (InaF motif containing 1)
- ISOC2 (isochorismatase domain containing 2)
- KRT9 (keratin 9)
- LAMTOR4 (late endosomal/lysosomal adaptor, MAPK and MTOR activator 4)
- LENG1 (leukocyte receptor cluster member 1)
- LONP1 (lon peptidase 1, mitochondrial)
- LSMEM2 (leucine rich single-pass membrane protein 2)
- MBLAC1 (metallo-beta-lactamase domain containing 1)
- MCRIP2 (MAPK regulated corepressor interacting protein 2)
- MICOS13 (mitochondrial contact site and cristae organizing system subunit 13)
- MMAB (metabolism of cobalamin associated B)
- MRPL28 (mitochondrial ribosomal protein L28)
- MRPL34 (mitochondrial ribosomal protein L34)
- MRPL41 (mitochondrial ribosomal protein L41)
- MRPL54 (mitochondrial ribosomal protein L54)
- MRPL55 (mitochondrial ribosomal protein L55)
- MSRB2 (methionine sulfoxide reductase B2)
- MTFR1L (mitochondrial fission regulator 1 like)
- MTRNR2L10 (MT-RNR2 like 10 (pseudogene))
- MTRNR2L5 (MT-RNR2 like 5 (pseudogene))
- MVD (mevalonate diphosphate decarboxylase)
- MYL5 (myosin light chain 5)
- NAGPA (N-acetylglucosamine-1-phosphodiester alpha-N-acetylglucosaminidase)
- NDUFA11 (NADH:ubiquinone oxidoreductase subunit A11)
- NDUFA13 (NADH:ubiquinone oxidoreductase subunit A13)
- NDUFA2 (NADH:ubiquinone oxidoreductase subunit A2)
- NDUFA3 (NADH:ubiquinone oxidoreductase subunit A3)
- NDUFA6 (NADH:ubiquinone oxidoreductase subunit A6)
- NDUFB1 (NADH:ubiquinone oxidoreductase subunit B1)
- NDUFB10 (NADH:ubiquinone oxidoreductase subunit B10)
- NDUFB7 (NADH:ubiquinone oxidoreductase subunit B7)
- NDUFS7 (NADH:ubiquinone oxidoreductase core subunit S7)
- NEUROG1 (neurogenin 1)
- OR14J1 (olfactory receptor family 14 subfamily J member 1)
- OR51D1 (olfactory receptor family 51 subfamily D member 1)
- OR52A1 (olfactory receptor family 52 subfamily A member 1)
- P2RY11 (purinergic receptor P2Y11)
- PAM16 (presequence translocase associated motor 16)
- PGP (phosphoglycolate phosphatase)
- PHPT1 (phosphohistidine phosphatase 1)
- PMFBP1 (polyamine modulated factor 1 binding protein 1)
- PNKP (polynucleotide kinase 3'-phosphatase)
- PPCDC (phosphopantothenoylcysteine decarboxylase)
- PRADC1 (protease associated domain containing 1)
- RARRES2 (retinoic acid receptor responder 2)
- REEP6 (receptor accessory protein 6)
- REX1BD (required for excision 1-B domain containing)
- SAT2 (spermidine/spermine N1-acetyltransferase family member 2)
- SDSL (serine dehydratase like)
- SIL1 (SIL1 nucleotide exchange factor)
- SIRT4 (sirtuin 4)
- SNX21 (sorting nexin family member 21)
- SPATA45 (spermatogenesis associated 45)
- SRRM3 (serine/arginine repetitive matrix 3)
- STKLD1 (serine/threonine kinase like domain containing 1)
- TM7SF2 (transmembrane 7 superfamily member 2)
- TMEM120A (transmembrane protein 120A)
- TMEM208 (transmembrane protein 208)
- TRAPPC2L (trafficking protein particle complex subunit 2L)
- TXN2 (thioredoxin 2)
- TXNRD2 (thioredoxin reductase 2)
- UQCC5 (ubiquinol-cytochrome c reductase complex assembly factor 5)
- UQCR11 (ubiquinol-cytochrome c reductase, complex III subunit XI)
- UQCRQ (ubiquinol-cytochrome c reductase complex III subunit VII)
- UROD (uroporphyrinogen decarboxylase)
- ZBTB48 (zinc finger and BTB domain containing 48)
- ZMAT5 (zinc finger matrin-type 5)
- ZNHIT1 (zinc finger HIT-type containing 1)
